TFIIB-class transcription factor binding (GO:0001093)
Homo sapiens, miEAA, GO Annotations indirect mature

microRNAs (99):
- hsa-miR-301b-3p
- hsa-miR-548d-3p
- hsa-miR-182-5p
- hsa-miR-1231
- hsa-miR-548bb-3p
- hsa-miR-3157-3p
- hsa-miR-17-5p
- hsa-miR-3666
- hsa-miR-548ah-3p
- hsa-miR-18a-5p
- hsa-miR-145-5p
- hsa-miR-520c-3p
- hsa-miR-3140-3p
- hsa-miR-19b-3p
- hsa-miR-155-5p
- hsa-miR-6757-3p
- hsa-miR-302c-3p
- hsa-miR-142-3p
- hsa-miR-520a-3p
- hsa-miR-302e
- hsa-miR-520d-3p
- hsa-miR-346
- hsa-miR-335-3p
- hsa-miR-126-3p
- hsa-miR-4797-3p
- hsa-miR-26b-3p
- hsa-miR-26b-5p
- hsa-miR-301a-3p
- hsa-miR-192-5p
- hsa-let-7e-5p
- hsa-miR-4422
- hsa-miR-5589-3p
- hsa-miR-377-3p
- hsa-miR-452-5p
- hsa-miR-130a-3p
- hsa-miR-548ac
- hsa-miR-302d-3p
- hsa-miR-373-3p
- hsa-miR-520b-3p
- hsa-miR-4671-3p
- hsa-miR-4288
- hsa-miR-4290
- hsa-miR-4709-3p
- hsa-miR-4295
- hsa-miR-222-3p
- hsa-miR-19a-3p
- hsa-miR-548am-3p
- hsa-miR-20b-5p
- hsa-miR-632
- hsa-miR-106b-5p
- hsa-miR-22-3p
- hsa-miR-130b-3p
- hsa-miR-203a-3p
- hsa-miR-519b-3p
- hsa-miR-519d-3p
- hsa-miR-29b-3p
- hsa-miR-454-3p
- hsa-miR-4264
- hsa-miR-93-5p
- hsa-miR-548aj-3p
- hsa-miR-7852-3p
- hsa-miR-302a-3p
- hsa-miR-3668
- hsa-miR-3920
- hsa-miR-124-3p
- hsa-miR-615-3p
- hsa-miR-221-3p
- hsa-miR-100-5p
- hsa-miR-302b-3p
- hsa-miR-548j-3p
- hsa-miR-193b-3p
- hsa-miR-548e-5p
- hsa-miR-548h-3p
- hsa-miR-5582-3p
- hsa-miR-874-3p
- hsa-miR-548aq-3p
- hsa-miR-548x-3p
- hsa-miR-129-5p
- hsa-miR-372-3p
- hsa-miR-548ae-3p
- hsa-miR-18b-5p
- hsa-miR-519c-3p
- hsa-miR-8485
- hsa-miR-7855-5p
- hsa-miR-520e-3p
- hsa-miR-9-5p
- hsa-miR-206
- hsa-miR-519a-3p
- hsa-miR-16-5p
- hsa-miR-181a-5p
- hsa-miR-3121-5p
- hsa-miR-1228-3p
- hsa-miR-20a-5p
- hsa-miR-548z
- hsa-miR-26a-5p
- hsa-miR-1910-5p
- hsa-miR-3620-3p
- hsa-miR-6073
- hsa-miR-204-5p
